# ZNF584 (zinc finger protein 584)

Organism: Homo sapiens
Source: ChIP-Atlas target genes
Method: ChIP-seq peaks within 1 kb of the transcription start site, averaged over public experiments; at most 1,000 genes are listed

Genes ranked by mean peak score (1000):
ZNF595, NDUFAB1, UBE3C, MTRNR2L8, NPAS4, P4HB, MTRNR2L2, MPND, TSLIG1, RBBP4, ARID4A, HTR5A, OPLAH, FEM1A, PGP, RGPD2, RGPD1, CYB5R4, LEMD2, SUMO3, WDR4, PLEKHF2, SUMO2, MYCL, DOLPP1,
UFD1, CDC45, BABAM1, RIN3, CXXC1, MTRNR2L9, ADGRB3, LZTR1, TSNAXIP1, RANBP10, PANK4, MED15, PPP5D1P, CALM3, CLPB, SMARCA4, UCKL1, IFRD2, MARCHF2, MMACHC, CCDC163, AP2S1, CCDC124, TMEM140, DYNC2I2,
C1orf174, VPS29, TRMT2A, RANBP1, RAD9B, SEC24C, CLPX, CALCOCO1, CNOT1, CCDC174, AHCYL2, SZRD1, ST3GAL2, PAFAH2, DDX23, IQSEC3, CPLX2, METTL3, DGCR8, USP31, RNF130, BMAL1, GTF2H4, C1orf159, NUDCD1,
PRCC, BOD1, PRKCSH, ODAD3, PPIL2, NUP214, CHMP4B, BANP, MOB1B, SCG3, MRPL40, HIRA, XKR7, PHF12, ZBTB14, TCEA2, DAZAP1, ZSCAN31, CDK5RAP2, PHB1, CALR3, C19orf44, BNIP3L, RALGDS, AP2A2,
HM13, FBXL19, ZNF451, DNAJB2, CRTC2, LARS1, UTP11, HIKESHI, MPV17L2, RABGAP1L, INTS9, HMBOX1, DYNC1I2, AKR1E2, TMEM115, ZNF444, CABIN1, TBC1D17, AKT1S1, TOR1A, NAGLU, PPFIA4, IL1R1, FCHSD2, TM2D2,
ATP5F1E, ADAM9, CCAR1, BTNL10P, ZNF484, AURKAIP1, YPEL1, TPGS1, BEST1, TCERG1, NFE2, BARHL1, TOP3B, SLC4A2, UNK, PRAME, HPCA, SH3GL1, FGGY, DFFA, KPNB1, SCYL3, ANKS6, STRIP1, FASTKD1,
SKIC2, NELFE, USF2, TMEM43, CHCHD4, STK40, CCRL2, PEMT, TDRKH, GFER, COXFA4, NADK2, CLSTN1, USP48, KHSRP, TYW2, NEUROD4, CCDC90B, PRR14, ILF3, OR8G2P, C17orf58, PTBP1, MAZ, MAPK1,
GSPT1, KDM7A, KIAA1586, ATXN7L2, SLX4IP, UBR2, MIER1, TRMO, VWA7, STAU1, GPR137, ALG6, NUDT13, GRHL1, CCDC88A, MICOS13, HSD11B1L, NUF2, MST1, SCAF1, ADGRG3, ZNF280A, TTC33, TSSC4, RBBP5,
SRSF6, SLC45A4, L1CAM, RAB30, DIP2A, SYP, WDR74, THRAP3, OTUD7A, WDR46, PFDN6, MAN2A2, SCNM1, LYSMD1, PI16, TSC2, SNX12, NTHL1, NCOA5, WDPCP, MDH1, XPO6, BAGE4, BAGE3, BAGE,
TOR1AIP1, CFAP206, GNB1, DYNLT4, BTBD19, FBXO38, UBE2L3, SSBP1, MRFAP1, TIPRL, PTP4A3, ZSCAN22, LCOR, ZNF74, MTRNR2L10, SS18L2, SEC22C, DHDDS, MRPL24, CELSR3, SUPV3L1, TMEM69, GPBP1L1, ABCA3, TEDC1,
PPRC1, MRPS14, DHX40, GP1BB, VCPIP1, PNKD, NELFA, C8orf44-SGK3, AAMP, VILL, GFUS, CAMTA1, COX20, HSPA9, UQCRH, SDE2, LRRC41, FAM222A, SIRT2, NFKBIB, MRPS15, FARSA, TXLNA, TTC13, JOSD2,
TMED1, IFT140, DSTYK, CRAMP1, RAB7A, SPATC1L, ZNF649, ZFYVE1, KAT5, SLMAP, SPINK4, RPS27, ADCYAP1, C19orf53, ZNF140, SFT2D2, NAPEPLD, TMEM59, KAT7, SLC39A3, MRPL45, C1orf74, ZNF225, UBE2E3, P2RX6,
CSTF3, TMEM181, FASN, HACD2, DDIT4, ZSWIM9, LIG1, CRADD, VPS50, LEPROTL1, HEPACAM2, TBX6, TM9SF4, SLFN14, ZCCHC8, LUC7L2, HES4, FMC1-LUC7L2, FMC1, CAP1, PDE4A, INVS, ERP44, TRUB2, THAP7,
COQ4, ZNF524, TNFAIP1, IFT20, FIZ1, RALBP1, ABCB8, SPG11, RBM14-RBM4, RBM14, MLLT10, GBA1, SYMPK, FOXA3, STAU2, IBA57, AP3M2, SULT2B1, SMPD3, PPP1R12B, BMS1, TBL1X, NF1, GLRA1, ABCF2,
HERC1, EPC1, MEF2C, ADK, VDAC2, ATF3, RPS7, MAP3K2, KRTAP2-4, ST7, RBM42, VARS1, SYN1, SEPHS2, CHMP3, BLOC1S4, KDM1A, AK2, NTAN1, IMPACT, CEP350, SNAP29, PI4KA, ING3, KIF15,
KIAA1143, ATP5MC1, PAK1, TFPT, PRPF31, CDK5, BRD2, RAB29, OXSR1, VGF, HMX3, ZNF165, USP28, SF3A3, UBE2E2, NDUFS7, TMTC3, SMARCB1, PNPO, CEP290, NR1H3, ACP2, PRMT3, PPP6R1, PHF13,
CRKL, MUS81, ATP5PO, MAPKAPK5, EIF3B, CUL5, ZNF56P, SMIM13, NUP205, SRSF4, RPGRIP1L, PEX3, FTO, ADAT2, BAG6, AOPEP, DNAJA3, NPEPPS, IFTAP, UBQLN4, LAMTOR2, ZCCHC7, KBTBD7, WBP2, UBE2H,
TCTA, RPL37, RHOA, TRAPPC3, RTL10, GNB1L, ATL3, TRPC4AP, SLC7A5, EIF2D, SUSD1, RPIA, PHF21A, STX12, SMURF1, H4C8, CCDC146, ZNF3, SUCLG1, SCRT1, ZYX, FAM53C, FAM131B, CDC25C, RIC8B,
ZAP70, S100A2, RFFL, NSD1, SIRT4, FYCO1, FKBP8, UQCC4, TAL1, ELOC, ZNF585A, SDF4, ORMDL3, GET4, B3GALT6, PTBP3, CLCN3, CACTIN, POLR2J3, CHD4, DNAJB12, SLC35B4, KLHL12, IPO13, CDC5L,
CCAR2, ZBTB40, GSK3A, VPS35L, SIAH1, SLC44A1, PREPL, LTA4H, KIF2A, CAMKMT, BSDC1, UBE2Q2, NMNAT1, LZIC, BAX, ZFYVE19, TRIP4, DNAJC17, CTBP1, BRAF, AMMECR1, ZDHHC5, TAF11, SLC25A6, SAP30,
FLYWCH1, CHCHD3, ACTN4, TIMM21, FBXO15, BTRC, PRRC2A, USP9X, SHLD1, DNM1, CIZ1, IFT56, RPS26, ERAP1, UBAC1, KDM3A, IFRD1, DESI2, NUDT18, MYO18B, CPEB2, RPL13A, NPRL2, CYB561D2, UBE2Q1,
SND1, PDAP1, BUD31, VIPAS39, TMPPE, NCLN, GLB1, AHSA1, SGTA, MRPL1, DUSP1, TPR, PCK1, ODR4, LYL1, HTRA2, WDR48, TEFM, SCN11A, ZNF2, WTAP, SOD2, PEF1, FAM193A, PPP6C,
PHF8, ESYT2, APBB1, NSUN5, SH3BGR, SLC33A1, HSP90B1, SLC35E2A, NOP14, GRK4, ATG5, AHCTF1, GDAP1, STK25, PPP2R3B, DARS2, CENPL, ADO, PIMREG, BIRC5, ZNF687, NOP16, HIGD2A, NFYC, PRPSAP1,
NOS3, MCUR1, GNL3L, FBXW11, RPS20, PLD3, C19orf47, PHF19, ZFP1, SOX6, SNX17, SCN9A, RFX1, OGDHL, FBXO46, EIF2B4, C11orf58, RPS3, KMT2B, ZNF593, TOR2A, TOMM40, SLK, PSMD5, PSMB5,
ING4, GTF2H2, C1orf232, SMG5, RAB5IF, NME1-NME2, NME1, CTU1, PSMD3, ZNF615, ZNF280D, SETMAR, PPP1R13L, LSM2, DHX8, CYREN, SKA2, PRR11, EBAG9, TMEM268, LYPLA1, HDAC6, NMT1, DCAKD, WHR1,
DXO, SLC39A9, RRP1B, HSF2BP, ERH, ATP5MC3, ZNF224, MCOLN1, MAGOH, DUS3L, ZNF274, GTF2H2C, SRSF1, PRRG2, NOSIP, GPR158, ZNF529, SYF2, PSMD11, PCBP1, BROX, ARIH1, AIDA, VTA1, SCAMP4,
NMBR, LARP4B, GORASP2, FAM168B, ECH1, ADAT3, ZNF510, VKORC1, SLC67A1, TBCCD1, POM121, NBN, KNL1, FOXJ3, DNAJC11, DNAJB11, YTHDF2, SLC35A4, GTPBP2, CFAP107, APBB3, TUT1, TRPM7, SUZ12, PUM1,
PSMD9, HEMK2, MGRN1, HPD, DUS1L, ZNF32, TOLLIP, MKRN3, KMT2A, ZNF554, RTEL1, POLE4, PAXBP1, MAPK8IP2, GALM, EEF2K, ZC3H7A, SLC24A1, RAD23A, PDE12, INTS14, ZC3HC1, TARBP2, SKIL, SEC13,
RBM45, PRC1, NRBF2, LETM1, DEDD, TMEM222, RBSN, H2BC12, H2AC12, ANAPC10, ABCE1, THOC1, ADNP, NCAM2, CLP1, CAMLG, CCNT1, CAPN15, VPS52, TSACC, RPS18, RPP40, CYCS, CCT3, PPP1R12C,
DCAF10, CMIP, CHIC2, ZNF350, RPL32, HNRNPH1, WDR36, NSD2, H4C3, CTDP1, C3orf86P, ZBTB21, STX18, SDF2L1, RBM28, MTR, MGA, TNXB, CIC, CASS4, ZW10, YARS1, UBALD2, SST, SESN2,
SCRIB, S100PBP, EPC2, RPS13, NDUFS3, KBTBD4, CSTF2T, COMT, CDK11A, ATP5MF-PTCD1, ATP5MF, USP35, TXNDC15, RABGEF1, PPP2R5B, MRPL54, KCTD21, CBFA2T3, BTBD9, APBA3, TEAD1, RAB5A, PES1, NSUN4, GPATCH8,
EFHB, DDX50, CAND1, AKR1A1, VPS26C, TPRKB, MED23, RNASEH2C, PDE4C, NCDN, MVB12A, KIAA0319L, INTS4, H4C5, GALNT11, ATXN7L3, ALKBH3, TRNT1, PXN, GSTA4, GPANK1, CZIB, CSNK2B, UBA52, SMIM30,
KIFC1, AIM2, TTC39A, GPAT4, EIF1AD, BANF1, ALKBH2, ZGPAT, WSB1, STXBP3, SRRM3, MTOR, FAM168A, CNOT4, ARFRP1, UBXN4, TMEM39B, POLR1H, MYL5, LIN37, LARS2, HPN, ATP5ME, ZNF614, SYNJ1,
SEC22B, RPS14, RPL27, TMCO6, EIF4H, CCDC59, AGBL3, UTP3, USF1, UBAP2L, NUTM1, NOP10, CSTF1, LTAP1, AURKA, SUFU, RBM34, PMPCB, LAMTOR1, GOSR2, ACTR1A, TBL3, SIRT1, PARK7, MRPL3,
CHGB, C2orf42, ZNF426, WDR62, THAP8, HUS1, EPS8L3, U2SURP, NUP107, HLCS, GLYCTK, FNBP4, USP4, TELO2, SLC39A13, RPL18A, TSLIG3B, USP1, RPA2, POT1, PLK3, GTF3C3, GTF2IRD1, GNB4, OXNAD1,
OARD1, NFYA, MACROH2A1, GAB2, EXOSC3, DPH3, DAXX, ZNF644, TIMM13, SCAMP5, PABPN1, MRPL27, FAAP20, EME1, STX4, MRPS7, MRPL20, MICU1, LAP3, GGA3, SACK1A, DNAJC16, DDX49, COPE, SNRPE,
RUFY1, PPFIA3, NR3C1, MRPS16, COX7C, CDK5RAP1, C19orf73, RAB6A, NUFIP2, MLH1, KDM4A, IL23A, EPM2AIP1, RAB4A, NAT10, JRK, ABCA5, YJU2, VIRMA, KBTBD6, DRC8, ZBTB35, WDR1, VPS37B, FBXO30,
DGAT1, ATG9A, ASB15, ANKZF1, USP16, STAT6, DYNLRB2, DAB2, CCNL1, CBLL1, CASP2, ZNF181, YIPF2, TIMM29, AP1M1, ABHD16A, ZNF212, SPHK2, RPL18, PRKCA, MDM4, GABPA, CNTROB, ATP5PF, ZCWPW1,
WDR87, SIPA1L3, MEPCE, GPATCH3, ZNF436, VAPA, SAMD9L, PLEKHG2, MARS1, DRG2, ARHGAP9, TREML2, SMARCAL1, SLC25A19, SF3B5, ARG2, UFC1, UBXN2A, RNF220, UQCC1, TTI2, SERPINB1, PUM3, EPHA10, EFTUD2,
DDX17, CHMP7, DNAAF19, AP5S1, ZNF335, WRNIP1, WARS2, TRIM5, AP3S2, ZFYVE27, WASHC2C, SAYSD1, RNF166, RFC4, RC3H2, CTU2, WWP1, UTP25, TADA1, S100Z, NUDCD3, MEMO1, GYPB, AMMECR1L, IFT70A
